microRNA set: HIST2H2AC
Species: Homo sapiens
Database: miEAA, NPInter mature

microRNAs (3):
- hsa-miR-221-3p
- hsa-miR-4288
- hsa-miR-632
